Organism: Gallus gallus
Source: Gene Ontology annotations
Aspect: biological process
Evidence codes: IBA biological aspect of ancestor; IEA electronic annotation

Genes annotated directly (4):
- HS3ST5 (heparan sulfate-glucosamine 3-sulfotransferase 5): involved in, IEA
- PROS1 (protein S (alpha)): involved in, IBA
- PROCR (protein C receptor): involved in, IBA
- ANXA5 (annexin A5): involved in, IEA

Further genes annotated to more specific terms (14):
- C1QTNF1 (C1q and TNF related 1)
- CD9 (CD9 molecule)
- CPB2 (carboxypeptidase B2)
- FGA (fibrinogen alpha chain)
- FGB (fibrinogen beta chain)
- FGG (fibrinogen gamma chain)
- FGL1B (fibrinogen like 1B)
- KLKB1 (kallikrein B1)
- KNG1 (kininogen 1)
- LOC428593 (plasminogen-like)
- PLG (plasminogen)
- SERPINE2 (serpin family E member 2)
- SH2B3 (SH2B adaptor protein 3)
- TFPI (tissue factor pathway inhibitor)

GO term: negative regulation of coagulation
Any process that stops, prevents, or reduces the frequency, rate or extent of coagulation.
Identifier: GO:0050819
Synonyms: down regulation of coagulation; down-regulation of coagulation; downregulation of coagulation; negative regulation of clotting
Parent terms: is a regulation of coagulation; is a negative regulation of multicellular organismal process
Regulates: negatively regulates coagulation
Child terms with annotated genes: negative regulation of blood coagulation (14)
